Relations of Homo sapiens GALP in curated interaction databases, through Pathway Commons

GALP interacts with B4GALT6 (BioGRID) [PMID 33961781]; IDE (BioGRID) [PMID 33961781]; ITIH2 (BioGRID) [PMID 33961781]; SGTA (IntAct/BioGRID) [PMID 32296183]; UBQLN2 (IntAct/BioGRID) [PMID 32296183].